preneoplasia
Mus musculus (genes given as human orthologs), Harmonizome dataset MPO Gene-Phenotype Associations

state preceding the pathological process resulting in a neoplasm; does not necessarily imply cancerous development (Mammalian Phenotype Ontology, MP_0002009)

Link: http://www.informatics.jax.org/searches/Phat.cgi?id=MP:0002009
Set type: phenotype
Association: gene-phenotype associations from phenotyping studies of knockout mice
Measurement: association by various assays depending on phenotype

Genes (7):
AR, NKX3-1, PDCD4, PRKDC, PTGER4, RB1, VHL
